Organism: Drosophila melanogaster
Source: FlyEnrichr library GO Biological Process 2018
Set type: genes annotated to a Gene Ontology biological process

Genes (13):
trn, AdamTS-A, Pi3K92E, caps, btsz, chic, Ser, egl, Pten, BthD, gammaCOP, deltaCOP, rho

Gene set: larval salivary gland morphogenesis (GO:0007436)
